# amyotrophic lateral sclerosis type 20

Organism: Mus musculus
Source: Alliance of Genome Resources disease annotations
Evidence codes: IEA electronic annotation

An amyotrophic lateral sclerosis with juvenile onset that has material basis in mutation in the HNRNPA1 gene on chromosome 12.

Associated genes (4):
- Hnrnpa1 (heterogeneous nuclear ribonucleoprotein A1): implicated via orthology, IEA based on HNRNPA1 (Hsa)
- Msi1 (musashi RNA-binding protein 1): implicated via orthology, IEA based on HRP1 (Sce)
- Msi2 (musashi RNA-binding protein 2): implicated via orthology, IEA based on HRP1 (Sce)
- Hnrnpab (heterogeneous nuclear ribonucleoprotein A/B): implicated via orthology, IEA based on HRP1 (Sce)

Identifier: DOID:0060211
Synonyms: ALS20; amyotrophic lateral sclerosis 20
Parent terms: is a amyotrophic lateral sclerosis
